microRNA set: AUCUGCU
Species: Homo sapiens
Database: miEAA, miRBase Seed family mature

microRNAs (1):
- hsa-miR-4686
